# PD091313

Organism: Homo sapiens
Source: Probes & Drugs

Targets (4):
- OPRD1 (opioid receptor delta 1): cellular pActivity 5.04
- OPRM1 (opioid receptor mu 1): cellular pActivity 5.39
- OPRK1 (opioid receptor kappa 1): biochemical pActivity 6.27; cellular pActivity 6.26
- OPRL1 (opioid related nociceptin receptor 1): cellular pActivity 7.18
